Organism: Caenorhabditis elegans
Source: Alliance of Genome Resources curated wild-type expression

Genes expressed here (36):
- unc-55 (Nuclear hormone receptor unc-55): (Nematoda Life Stage, in situ reporter) PMID:23376536
- unc-46 (Lysosome-associated membrane glycoprotein 5): (Nematoda Life Stage, in situ reporter) PMID:27740909; (Nematoda Life Stage, in situ reporter) PMID:33378642
- alr-1 (Homeobox ARX homolog alr-1): (L4 larva Ce, in situ reporter) PMID:32814896
- zag-1 (Zinc finger E-box-binding homeobox protein zag-1): (L4 larva Ce, in situ reporter) PMID:32814896
- dve-1 (Homeobox protein dve-1): (L4 larva Ce, in situ reporter) PMID:32814896
- lin-39 (Homeobox protein lin-39): (Nematoda Life Stage, expression assay) PMID:31902393; (Nematoda Life Stage, in situ reporter) PMID:35226663; 1 more
- unc-47 (Vesicular GABA transporter): (Nematoda Life Stage, in situ reporter) PMID:10414952; (Nematoda Life Stage, in situ reporter) PMID:27740909; 1 more
- ceh-18 (Homeobox protein ceh-18;POU domain protein): (L4 larva Ce, in situ reporter) PMID:32814896
- mab-5 (Homeobox protein mab-5): (L4 larva Ce, in situ reporter) PMID:32814896; (Nematoda Life Stage, in situ reporter) PMID:35226663
- ceh-39 (Homeobox protein ceh-39): (L4 larva Ce, in situ reporter) PMID:32814896
- ceh-48 (One cut domain family member): (L4 larva Ce, in situ reporter) PMID:32814896
- nsy-7 (Transcription factor nsy-7): (L4 larva Ce, in situ reporter) PMID:32814896
- dop-3 (Dopamine receptor 3): (Nematoda Life Stage, in situ reporter) PMID:33378642
- ceh-41 (Homeobox domain-containing protein): (L4 larva Ce, in situ reporter) PMID:32814896
- ceh-20 (Homeobox protein ceh-20): (L4 larva Ce, expression assay) PMID:32814896
- ina-1 (Integrin alpha ina-1): (L4 larva Ce, in situ reporter) PMID:31461926
- ceh-30 (Homeobox protein ceh-30): (L4 larva Ce, in situ reporter) PMID:32814896
- ceh-21 (Homeobox protein ceh-21): (L4 larva Ce, in situ reporter) PMID:32814896
- ceh-58 (Homeobox domain-containing protein): (L4 larva Ce, expression assay) PMID:32814896
- unc-25 (Glutamate decarboxylase;Glutamate decarboxylase 1): (Nematoda Life Stage, in situ reporter) PMID:9880574; (Nematoda Life Stage, in situ reporter) PMID:10414952; 2 more
- ceh-74 (Homeobox domain-containing protein): (L4 larva Ce, in situ reporter) PMID:32814896
- nmgp-1 (Neuronal Membrane GlycoProtein): (adult hermaphrodite Ce, in situ reporter) PMID:34816431
- ceh-44 (Homeobox protein cut-like ceh-44): (L4 larva Ce, expression assay) PMID:32814896
- lin-41 (Protein lin-41): (Nematoda Life Stage, expression assay) PMID:35622497
- ceh-82 (Homeobox domain-containing protein): (L4 larva Ce, in situ reporter) PMID:32814896
- ceh-13 (Homeobox protein ceh-13): (L4 larva Ce, in situ reporter) PMID:32814896
- ceh-38 (Homeobox protein ceh-38;One cut domain family member): (L4 larva Ce, in situ reporter) PMID:32814896
- ceh-88 (Homeobox domain-containing protein): (L4 larva Ce, in situ reporter) PMID:32814896
- unc-30 (Homeobox domain-containing protein;Homeobox protein unc-30): (L4 larva Ce, in situ reporter) PMID:32814896
- ced-10 (Ras-related protein ced-10): (Nematoda Life Stage, in situ reporter) PMID:11714673
- npr-1 (Neuropeptide receptor npr-1): (Nematoda Life Stage, in situ reporter) PMID:11896167
- ceh-89 (Homeodomain-only protein): (L4 larva Ce, expression assay) PMID:32814896
- unc-62 (Homeobox protein unc-62): (L4 larva Ce, in situ reporter) PMID:32814896
- ceh-100 (Homeobox domain-containing protein): (L4 larva Ce, expression assay) PMID:32814896
- flp-3 (TPLGTMRF-amide): (dauer larva Ce, in situ reporter) PMID:33378642
- kin-20 (Casein kinase I isoform delta): (L1 larva Ce, in situ reporter) PMID:31910362; (L2 larva Ce, in situ reporter) PMID:31910362

Structure: VD11
Ventral cord motor neuron, innervates ventral body muscles, probably reciprocal inhibitor
Identifier: WBbt:0004589
Parent terms: is a ventral cord neuron; is a VD neuron
